Organism: Xenopus tropicalis
Source: Gene Ontology annotations
Aspect: biological process
Evidence codes: IBA biological aspect of ancestor

Genes annotated directly (1):
- parn (poly(A)-specific ribonuclease): involved in, IBA

GO term: priRNA 3'-end processing
The process of forming the mature 3' end of a priRNA molecule.
Identifier: GO:1990431
Synonyms: primal small RNA 3'-end processing; priRNA 3' end processing
Parent terms: is a regulatory ncRNA 3'-end processing
